# regulation of hemostasis

Organism: Sus scrofa
Source: Gene Ontology annotations
Aspect: biological process
Evidence codes: IEA electronic annotation

Any process that modulates the frequency, rate or extent of hemostasis.

Genes annotated directly (1):
- TPH1 (tryptophan hydroxylase 1): involved in, IEA

Further genes annotated to more specific terms (39):
VTN, ALOX12, FGA, HPSE, F2, F2R, THBD, KLKB1, ADTRP, SERPINF2, ENPP4, FOXA2, FGG, ADAMTS18, KNG1, SH2B3, F2RL1, SERPINE2, APOH, F3, F11, PDGFRA, C1QTNF1, CPB2, PLAU,
SERPINE1, NFE2L2, TMX1, CD9, F12, HRG, EMILIN2, SERPINC1, PROC, PLG, APOE, EPHB2, PDGFB, THBS1

Identifier: GO:1900046
Parent terms: is a regulation of biological process; is a regulation of body fluid levels
Regulates: regulates hemostasis
Child terms with annotated genes: regulation of blood coagulation (39); negative regulation of hemostasis (26); positive regulation of hemostasis (13)
